Organism: Homo sapiens
Source: Enrichr library Rummagene kinases
Set type: gene sets mined from supplementary tables of open-access papers
Resource: https://rummagene.com/

Genes (76):
ABL1 ABL2 AKT1 AKT2 ATF1 BCL11A BCL2 BCL3 BCL6 BCR BRAF CARD11 CBLB CBLC CCND1 CCND2 CCND3 CDX2 CEP43 CTNNB1 DDB2 DDIT3 DDX6 DEK EGFR
ELK4 ERBB2 ETV4 ETV6 EWSR1 FEV FGFR1 FGFR2 FUS GOLGA5 GOPC HMGA1 HMGA2 HRAS IRF4 JUN KIT KRAS LMO2 MAF MAFB MAML2 MDM2 MET MITF
MPL MYB MYCN NCOA4 NFKB2 NRAS NTRK1 NUP214 PAX8 PDGFB PIK3CA PIM1 PLAG1 PPARG PTPN11 RAF1 REL RET ROS1 SMO SS18 TCL1A TET2 TFG TLX1
TPR

Set: PMC6668410-41598 2019 47405 MOESM1 ESM.xlsx-Oncogene-LCK LCK
Study: PMC6668410
